gga-miR-1306-5p
Gallus gallus, miRDB v6.0

Method: targets predicted by MirTarget, scored from 50 to 100; a score above 80 is most likely real

Predicted targets, score 80 to 90 (24):
ARHGEF7 ASNS DYRK3 FHIP2A FOS GJA1 HNRNPD KLHDC3 LMX1A LOC416622 NFE2L2 OMA1 PHACTR2 PICALML PIK3R1 PPP1R3B PTPRC RAB3B RAI14 SLC1A4 TBCEL TFCP2L1 WHSC1 ZRANB2

Predicted targets, score 90 to 100 (9):
- AKAP6 (A-kinase anchoring protein 6)
- GPC4 (glypican 4)
- LBH (LBH regulator of WNT signaling pathway)
- MPZL1 (myelin protein zero like 1)
- NAA50 (N(alpha)-acetyltransferase 50, NatE catalytic subunit)
- PRKACB (protein kinase cAMP-activated catalytic subunit beta)
- SLC35B4 (solute carrier family 35 member B4)
- UBN2 (ubinuclein 2)
- ZNF292 (zinc finger protein 292)

Transcript models since retired from RefSeq, score 80 or more (21):
XM_015294532, XM_015289387, XM_015289383, XM_004934531, XM_015302683, XM_015300022, XM_416715, XM_015289386, XM_015301230, XM_015291181, XM_015295011, XM_015299993, XM_015294536, XM_015289382, XM_015291223, XM_015289385, XM_015299996, XM_015289381, XM_015300017, XM_015300003, XM_015281080
